chromosome organization
Mus musculus, miEAA, miRPathDB GO Biological process mature

microRNAs (3):
- mmu-miR-1932
- mmu-miR-2861
- mmu-miR-450a-5p
